ns-398
Homo sapiens, DSigDB

Evidence: ChEMBL activity

Targets (5):
- ALDH1A1 (aldehyde dehydrogenase 1 family member A1): Potency 22387.2 nM
- CYP1A2 (cytochrome P450 family 1 subfamily A member 2): AC50 3981.07 nM
- CYP2C19 (cytochrome P450 family 2 subfamily C member 19): AC50 79.43 nM; Potency 79.4 nM
- CYP2D6 (cytochrome P450 family 2 subfamily D member 6 (gene/pseudogene)): AC50 50.12 nM; Potency 50.1 nM
- PTGS2 (prostaglandin-endoperoxide synthase 2)
